Gene list: dystroglycan complex
Species: Homo sapiens
Database: Harmonizome dataset GO Cellular Component Annotations 2023
Description: A protein complex that includes alpha- and beta-dystroglycan, which are alternative products of the same gene; the laminin-binding component of the dystrophin-associated glycoprotein complex, providing a link between the subsarcolemmal cytoskeleton (in muscle cells) and the extracellular matrix. Alpha-dystroglycan is an extracellular protein binding to alpha-laminin and to beta-dystroglycan; beta-dystroglycan is a transmembrane protein which binds alpha-dystroglycan and dystrophin. (Gene Ontology, GO_0016011)
Link: http://amigo.geneontology.org/amigo/term/GO:0016011
Set type: cellular component
Association: gene-cellular component associations from curated gene annotations
Measurement: association by literature curation

Genes (7):
SGCB, DAG1, SGCA, SGCE, SGCD, SGCZ, SGCG
